GO term: tissue remodeling
Species: Bos taurus
Database: Gene Ontology annotations
Description: The reorganization or renovation of existing tissues. This process can either change the characteristics of a tissue such as in blood vessel remodeling, or result in the dynamic equilibrium of a tissue such as in bone remodeling.
Identifier: GO:0048771
Synonyms: tissue remodelling
Parent terms: is a multicellular organismal process
Child terms with annotated genes: blood vessel remodeling (8); bone remodeling (16); mammary gland involution (1); connective tissue replacement (2)
Aspect: biological process
Evidence codes: IBA biological aspect of ancestor; IEA electronic annotation

Genes annotated directly (2):
- MMP2 (matrix metallopeptidase 2): involved in, IBA
- TIE1 (tyrosine kinase with immunoglobulin like and EGF like domains 1): involved in, IEA

Further genes annotated to more specific terms (27):
- A0AAA9SGM6
- ACP5 (acid phosphatase 5, tartrate resistant)
- ACVRL1 (activin A receptor like type 1)
- BMPR2 (bone morphogenetic protein receptor type 2)
- CCR2 (C-C motif chemokine receptor 2)
- EDNRA (endothelin receptor type A)
- ELF3 (E74 like ETS transcription factor 3)
- F2R (coagulation factor II thrombin receptor)
- FAM174C (family with sequence similarity 174 member C)
- GJA1 (gap junction protein alpha 1)
- GPR55 (G protein-coupled receptor 55)
- HIF1A (hypoxia inducible factor 1 subunit alpha)
- HTR1B (5-hydroxytryptamine receptor 1B)
- IL7 (interleukin 7)
- LGR4 (leucine rich repeat containing G protein-coupled receptor 4)
- MEF2C (myocyte enhancer factor 2C)
- NOL3 (nucleolar protein 3)
- NOTCH2 (notch receptor 2)
- NPPC (natriuretic peptide C)
- P3H4 (prolyl 3-hydroxylase family member 4 (inactive))
- PTK2B (protein tyrosine kinase 2 beta)
- PTN (pleiotrophin)
- RSPO3 (R-spondin 3)
- SPP2 (secreted phosphoprotein 2)
- SRC (SRC proto-oncogene, non-receptor tyrosine kinase)
- TPP1 (tripeptidyl peptidase 1)
- TRAF6 (TNF receptor associated factor 6)
